Organism: Mus musculus
Source: Enrichr library MGI Mammalian Phenotype 2017
Set type: genes associated with a phenotype

Genes (57):
- Rasgrp3 (RAS, guanyl releasing protein 3)
- Ticam1 (TIR domain containing adaptor molecule 1)
- Pik3cd (phosphatidylinositol-4,5-bisphosphate 3-kinase catalytic subunit delta)
- Cr2 (complement receptor 2)
- Pdcd1lg2 (programmed cell death 1 ligand 2)
- Rel (Rel proto-oncogene, NFKB subunit)
- Icosl (icos ligand)
- Ighm (immunoglobulin heavy constant mu)
- Nfkb2 (nuclear factor of kappa light polypeptide gene enhancer in B cells 2, p49/p100)
- Rnf168 (ring finger protein 168)
- Tnfrsf9 (tumor necrosis factor receptor superfamily, member 9)
- Bcl3 (B cell leukemia/lymphoma 3)
- Tcra (T cell receptor alpha chain)
- Cd19 (CD19 antigen)
- Vav1 (vav guanine nucleotide exchange factor 1)
- Hoxc4 (homeobox C4)
- Bach2 (BTB and CNC homology, basic leucine zipper transcription factor 2)
- Lta (lymphotoxin A)
- Rcan1 (regulator of calcineurin 1)
- Il21r (interleukin 21 receptor)
- Bcl6 (B cell leukemia/lymphoma 6)
- Npy1r (neuropeptide Y receptor Y1)
- Cxcl10 (C-X-C motif chemokine ligand 10)
- Spib (Spi-B transcription factor (Spi-1/PU.1 related))
- Cd40 (CD40 antigen)
- Gcnt3 (glucosaminyl (N-acetyl) transferase 3, mucin type)
- Ifngr1 (interferon gamma receptor 1)
- Ltb (lymphotoxin B)
- Tnf (tumor necrosis factor)
- Ptgs2 (prostaglandin-endoperoxide synthase 2)
- Map4k3 (mitogen-activated protein kinase kinase kinase kinase 3)
- Irf2 (interferon regulatory factor 2)
- Mybl1 (Myb proto-oncogene like 1)
- Tnfsf13 (tumor necrosis factor (ligand) superfamily, member 13)
- Fcer1g (Fc receptor, IgE, high affinity I, gamma polypeptide)
- Ifnar2 (interferon (alpha and beta) receptor 2)
- Retnlb (resistin like beta)
- Siglecg (sialic acid binding Ig-like lectin G)
- Syk (spleen tyrosine kinase)
- Pou2af1 (POU domain, class 2, associating factor 1)
- Sppl2a (signal peptide peptidase like 2A)
- Cd36 (CD36 molecule)
- Cd274 (CD274 antigen)
- Dusp4 (dual specificity phosphatase 4)
- Hax1 (HCLS1 associated X-1)
- Tlr7 (toll-like receptor 7)
- Il23a (interleukin 23, alpha subunit p19)
- Pax5 (paired box 5)
- Atf3 (activating transcription factor 3)
- Aicda (activation-induced cytidine deaminase)
- Tnfrsf13c (tumor necrosis factor receptor superfamily, member 13c)
- Rftn1 (raftlin lipid raft linker 1)
- Cd83 (CD83 antigen)
- Sash3 (SAM and SH3 domain containing 3)
- Il6st (interleukin 6 signal transducer)
- Ifng (interferon gamma)
- Itpkb (inositol 1,4,5-trisphosphate 3-kinase B)

Gene set: MP:0008496 decreased IgG2a level
